Prr5l
Mus musculus, miEAA, NPInter mature

microRNAs (23):
- mmu-miR-105
- mmu-miR-10a-3p
- mmu-miR-129-2-3p
- mmu-miR-130a-3p
- mmu-miR-130b-3p
- mmu-miR-148a-3p
- mmu-miR-148b-3p
- mmu-miR-152-3p
- mmu-miR-1960
- mmu-miR-19a-3p
- mmu-miR-19b-3p
- mmu-miR-223-3p
- mmu-miR-23a-3p
- mmu-miR-23b-3p
- mmu-miR-26a-5p
- mmu-miR-26b-3p
- mmu-miR-301a-3p
- mmu-miR-301b-3p
- mmu-miR-340-3p
- mmu-miR-452-3p
- mmu-miR-466f-3p
- mmu-miR-703
- mmu-miR-721
